Organism: Homo sapiens
Source: Enrichr library huMAP
Set type: proteins that physically interact with the named protein or belong to its complex
Resource: http://proteincomplexes.org/

Genes (12):
BCLAF1, PPIG, SNRNP70, SRRM2, SRSF1, SRSF3, SRSF5, SRSF6, SRSF7, SRSF9, THRAP3, TRA2B

Gene list: TRA2A
